GO term: negative regulation of opsin-mediated signaling pathway
Species: Canis lupus familiaris
Database: Gene Ontology annotations
Description: The process of restoring the photoreceptor cell to its unexcited state after termination of the stimulus (photon).
Identifier: GO:0016059
Parent terms: is a regulation of opsin-mediated signaling pathway; is a negative regulation of response to external stimulus; is a negative regulation of G protein-coupled receptor signaling pathway
Regulates: negatively regulates G protein-coupled opsin signaling pathway
Aspect: biological process
Evidence codes: IEA electronic annotation

Genes annotated directly (3):
- GRK1 (G protein-coupled receptor kinase 1): involved in, IEA
- ARR3 (arrestin 3): involved in, IEA
- GRK7 (G protein-coupled receptor kinase 7): involved in, IEA
